# MP_INCREASED_CIRCULATING_IRON_LEVEL

Organism: Mus musculus
Source: MSigDB 2026.2.Mm, Mammalian Phenotype Ontology

elevation in the concentration of iron in the blood

Members (94):
1700123O20Rik, Acsf3, Agl, Ap2a2, Ap4m1, Apbb1ip, Apoo, Asxl1, Bach2, Bhlhe40, Bmp6, Btbd9, Ccnd2, Clpp, Cmpk1, Ctsa, Cyb561, Cyth4, Dip2a, Dpp9, Duoxa2, Epg5, Ergic2, Exoc3l2, Exoc6,
Faah, Faf1, Fnip1, Fnip2, Ftl1, Gmds, Gprin1, Gria1, Gt(ROSA)26Sor, Hamp, Hamp2, Hbs1l, Hcfc2, Heph, Hexb, Hfe, Hjv, Idua, Itsn1, Krt9, Ldlr, Lepr, Lrp1b, Lrrk1, Ltf,
Myl4, Naaa, Ncf2, Nek9, Nptn, Nr0b1, Odf1, Otp, Pcsk2, Pde10a, Prkcz, Prrg2, Ptprd, Ralgapa2, Rhag, Rhd, Rln3, Sema3f, Sgsm1, Slc1a1, Slc30a10, Slc38a10, Slc38a4, Slc40a1, Slc7a2,
Spta1, Sptb, Sst, Susd6, Tamm41, Tcirg1, Tet1, Tfr2, Tm6sf2, Tmed3, Tppp, Trex1, Trf, Trim56, Tspan17, Ttc7, Wdr27, Wdr45, Zfyve28

Exact source: MP:0008810
